Gene set: Pigment-dispersion syndrome
Species: Homo sapiens
Database: Enrichr library Rare Diseases AutoRIF Gene Lists
Set type: genes associated with a disease
Resource: https://amp.pharm.mssm.edu/geneshot/

Genes (103):
CD44 SOD1 PALM WDR36 ACE NOS3 TP53 SOD2 ARC THBS1 PITX2 LOXL1 COIL FOXC1 CDC7 ZNF469 GAS7 SPARC MTHFR TMCO1 CBLIF HBA1 TTPA NPS APOE
OPTN TGFB1 VIP BDNF ACD MARCO CCN2 PSD MSN GFAP DBP INHA GSTT1 SIX6 AXL TRPM2 ERG GSS IL6 MBP LTBP2 CYP1B1 RHOA COL5A1 NTM
TBK1 TNF FAS SIX1 ITCH MMP2 POLI HP LMX1B REN GSTM1 NNT MMP1 MMP9 POLE CDKN2B SRF CDKN1A F2 ANG ABCA1 SRI VEGFA TLR4 MYOC
NTF4 TGFB2 KY SRBD1 COL1A1 ADAMTS10 LUM GAL CAV1 TLE5 TANK ABO MVD OPA1 RPE BID FBN1 RHO ATOH7 STAR CAV2 ECD TG KIT CDKN2A
DCT TF LAT
